maturation of SSU-rRNA from tricistronic rRNA transcript (SSU-rRNA, 5.8S rRNA, LSU-rRNA)
Xenopus laevis, Gene Ontology annotations

Any process involved in the maturation of a precursor Small SubUnit (SSU) ribosomal RNA (rRNA) molecule into a mature SSU-rRNA molecule from the pre-rRNA molecule originally produced as a tricistronic rRNA transcript that contains the Small Subunit (SSU) rRNA, 5.8S rRNA, and the Large Subunit (LSU) in that order from 5' to 3' along the primary transcript.

Identifier: GO:0000462
Parent terms: is a maturation of SSU-rRNA
Aspect: biological process
Evidence codes: IEA electronic annotation

Genes annotated directly: acts upstream of or within, IEA (4):
- utp4.S (UTP4 small subunit processome component S homeolog)
- slx9.L (SLX9 ribosome biogenesis factor L homeolog)
- utp4.L (UTP4 small subunit processome component L homeolog)
- utp6.L (UTP6 small subunit processome component L homeolog)
